Organism: Homo sapiens
Source: Probes & Drugs

Targets (11):
- GRIA1 (glutamate ionotropic receptor AMPA type subunit 1): biochemical pActivity 6.54
- GRIA2 (glutamate ionotropic receptor AMPA type subunit 2): biochemical pActivity 6.54
- GRIA3 (glutamate ionotropic receptor AMPA type subunit 3): biochemical pActivity 6.54
- GRIA4 (glutamate ionotropic receptor AMPA type subunit 4): biochemical pActivity 6.54
- GRIN1 (glutamate ionotropic receptor NMDA type subunit 1): biochemical pActivity 6.0
- GRIN2A (glutamate ionotropic receptor NMDA type subunit 2A): biochemical pActivity 6.0
- GRIN2B (glutamate ionotropic receptor NMDA type subunit 2B): biochemical pActivity 6.0
- GRIN2C (glutamate ionotropic receptor NMDA type subunit 2C): biochemical pActivity 6.0
- GRIN2D (glutamate ionotropic receptor NMDA type subunit 2D): biochemical pActivity 6.0
- GRIN3A (glutamate ionotropic receptor NMDA type subunit 3A): biochemical pActivity 6.0
- GRIN3B (glutamate ionotropic receptor NMDA type subunit 3B): biochemical pActivity 6.0

Compound: Becampanel
